Organism: Mus musculus
Source: Mouse Genome Informatics, Mammalian Phenotype annotations of single-gene genotypes

Genes whose perturbation gives this phenotype (14):
- Uox (urate oxidase): Uox<em1(IMPC)Ccpcz>/Uox<+>
- Klhl6 (kelch-like 6): Klhl6<em1(IMPC)Ccpcz>/Klhl6<em1(IMPC)Ccpcz>
- Pkd1 (polycystin 1, transient receptor potential channel interacting): Pkd1<m1Bei>/Pkd1<m1Bei> PMID:11818962
- Gcgr (glucagon receptor): Gcgr<tm1Jcp>/Gcgr<tm1Jcp> PMID:21853126
- Ppt2 (palmitoyl-protein thioesterase 2): Ppt2<tm1Hof>/Ppt2<tm1Hof> PMID:14528005
- Ctrb1 (chymotrypsinogen B1): Ctrb1<em1Toth>/Ctrb1<em1Toth> PMID:30076839
- Calhm2 (calcium homeostasis modulator family member 2): Calhm2<tm1b(KOMP)Mbp>/Calhm2<tm1b(KOMP)Mbp>
- Stk26 (serine/threonine kinase 26): Stk26<tm1b(EUCOMM)Hmgu>/Y
- Strip2 (striatin interacting protein 2): Strip2<em1(IMPC)Ccpcz>/Strip2<em1(IMPC)Ccpcz>
- Sirt1 (sirtuin 1): Sirt1<tm2.1Mcby>/Sirt1<tm2.1Mcby> PMID:22006156
- Camk1d (calcium/calmodulin-dependent protein kinase ID): Camk1d<em1(IMPC)Mbp>/Camk1d<em1(IMPC)Mbp>
- Serpinf1 (serine (or cysteine) peptidase inhibitor, clade F, member 1): Serpinf1<tm1Craw>/Serpinf1<tm1Craw> PMID:12740569
- Fblim1 (filamin binding LIM protein 1): Fblim1<em5(IMPC)Tcp>/Fblim1<em5(IMPC)Tcp>
- Trim37 (tripartite motif-containing 37): Trim37<Gt(RRO307)Byg>/Trim37<Gt(RRO307)Byg> PMID:27044324

Further genes annotated to more specific terms (10):
Epgn, Fah, Gcg, Grb10, Lep, Ogt, Oprm1, Pparg, Prss3b, Wdr13

Phenotype: enlarged pancreas
increase of the size of the pancreas compared to controls
Identifier: MP:0003450
Synonyms: increased pancreas size
Parent terms: is a abnormal pancreas size; is a organomegaly
Child terms with annotated genes: increased pancreas weight (10); pancreas hyperplasia (3)
